GeneRIF Biological Term Annotations
Organism: Homo sapiens
Source: Harmonizome
Statements describing functions of genes distilled from biomedical publications

GPT, HLA-DQA1, HLA-DRB1 (hlanegative)
B3GNT2, QTGAL (beta3gntl1)
DBH, NPY (sympathetically)
NME1, TGFB1 (nme11465)
BIRC5, PTEN (adpten)
CD22, ITGB1 (alpha26sialylated)
CAPN1, CDK5, CDK5R1 (cdk5p25induced)
PRDM5, ZNF469 (znf469)
HBG1, HDAC1, HDAC3, HDAC4, HSD17B7, SP1 (apicidin)
ANXA2, S100A4, TBP (activatormediated)
HAS1, HAS2, HYAL1, HYAL2 (hass)
PADI2, PADI4 (hpadi2)
COX20, HNRNPU (fam36a)
INHBA, PTPN1 (activinalk4)
FCGBP, NT5E, TGFB1 (fcgbp; Fc fragment of IgG binding protein.  (NCBI Entrez Gene Database, 8857))
AURKB, AURKC, BIRC5, INCENP, TACC1, TP53 (aurorac)
FBP1, G6PC1, G6PC3, KDM1A, NR0B2, SLC17A3 (g6pase)
ADIPOQ, BCL2, LEP (antidote)
FCGR2A, FCGR3B (na1na1)
PANK2, TMC1 (mutaions)
REPS1, SGIP1 (sgip1; SH3-domain GRB2-like (endophilin) interacting protein 1. SGIP1 functions as an endocytic protein that affects signaling by receptors in neuronal systems involved in energy homeostasis via its interaction with endophilins (see SH3GL3; MIM 603362) (Trevaskis et al., 2005 [PubMed 15919751] and Uezu et al., 2007 [PubMed 17626015]).[supplied by OMIM, Mar 2008] (NCBI Entrez Gene Database, 84251))
CCL20, IL17A (ccr6positive)
CRYAA, CRYAB, HSPB1 (hspb1hspb5)
ADIPOQ, TNF (gacrp)
BCL2, ITGA4, ITGA5, ITGAV, TP53 (ssquamous)
KDELR1, P3H1, SELENOK, SUMF2 (kdel)
ADORA2B, EBI3, FOXP3, IL27, LRRTM1, RYR2 (controversy)
ADRB2, AKAP12 (peptide151)
ANO1, IGFBP5, KIT, PRKCQ (dog1)
CD14, TLR4 (cd14tlr4dependent)
